# GAUCAGG

Organism: Homo sapiens
Source: miEAA, miRBase Seed family mature

microRNAs (1):
- hsa-miR-4772-5p
